# Natural Killer cell - Spleen

Organism: Homo sapiens
Source: Enrichr library HuBMAP ASCTplusB augmented 2022
Set type: marker genes of a cell type
Resource: https://hubmapconsortium.github.io/ccf-asct-reporter/

Genes (106):
ADAM12, ADGRG3, ADGRG5, AFAP1L1, AK1, ALDOC, APBB1, ARSJ, B3GALT5, C1QB, C3orf18, CACNB1, CD14, CD160, CD163, CEBPD, CLSTN3, COL10A1, COLQ, CRYZ, CSF1R, CST7, CTSW, CXCR6, F2R,
FASLG, FCGR3A, FCGR3B, FPR1, FSD1, GNLY, GPR68, GZMA, HIF3A, HMOX1, IL18RAP, IL1R1, IL23A, IL2RB, INPP1, IPCEF1, IRAK2, KIR2DL4, KLRB1, KLRC1, KLRC2, KLRC4, KLRC4-KLRK1, KLRK1, LONRF3,
LPAL2, LTA, MATK, MATN2, MEI1, MMP25, MTMR8, MYBL1, MYO6, NCAM1, NCR1, NCR3, NEK8, NKG7, NLRC3, NLRP7, NMUR1, PCED1B, PIGV, PLCD1, PLEKHF1, PLEKHG3, PORCN, PPP1R9A, PPP2R2B,
PRF1, PTGDR, PYROXD2, RORC, RP11-452D12.1, RP11-61L23.2, S100A8, S100A9, SAMD3, SH2D1B, SH2D2A, SIGLEC17P, SIGLEC9, SLAMF1, SLAMF6, SLC4A10, SLFN12L, TC2N, TGFBR3, TGM2, TMEM204, TNFRSF18, TNFRSF4, TNFSF14, TOGARAM2,
TRIM17, TTC22, TXK, VCAM1, WIPF3, ZBP1
